Gene set: mRNA_SALL4_19060217
Species: Homo sapiens
Database: Harmonizome dataset ESCAPE Omics Signatures of Genes and Proteins for Stem Cells
Study: PMID:19060217
Set type: PubMedID
Association: gene-PubMedID associations by PubMedID of publication reporting gene signature
Measurement: association by data aggregation

Positive association (356):
ABAT, ABCB1, ACAA2, ACSL5, ADAM8, ADAMTSL4, ADAP1, ADGRD1, ADRA2A, AIRE, ALDH3A1, ALG13, ANKRD1, ANO9, AOAH, AP1S3, APOBEC2, AQP3, ARG2, ARHGAP33, ARHGEF26, ARRDC4, ARV1, ATF3, AURKC,
B4GALNT2, B4GALNT4, BBS9, BCAT1, BDH2, BLVRB, BMAL2, BOLA1, BRME1, BTG2, C14orf39, C17orf58, C1orf210, C2CD2L, CA4, CACNG6, CALCA, CALML4, CAPN5, CAPSL, CATSPERZ, CBR3, CBS, CCDC160, CCDC43,
CCN1, CCN2, CCND1, CH25H, CLDN4, CLDN7, CLDN9, CNTNAP2, COX7A1, CPSF4L, CRIP1, CRTAC1, CTHRC1, CTIF, CUBN, CYB5D2, CYP11B1, CYP3A7, CYP51A1, CYRIA, DAZL, DCAF12L1, DHCR7, DLEU7, DMTN,
DNAJC6, DNER, DOK2, DPPA3, DPYSL4, DRC3, DRC9, DRP2, DSG2, DUS4L, DUSP1, EGR1, EGR2, EGR3, ELAPOR1, ELOVL2, ENPP3, EOMES, EPS8L2, ERAS, ERBB3, EREG, ERRFI1, FABP3, FADS2,
FAM13C, FAM78A, FAM81A, FBXO2, FETUB, FGF17, FGF4, FGFR2, FICD, FKBP11, FMR1NB, FOS, FOSL1, FOXH1, FUT9, FXYD6, GCA, GCH1, GDE1, GFOD1, GJB3, GLDC, GLOD5, GLRX, GMDS,
GMFG, GNB1L, GNG2, GNG3, GOT1L1, GPR85, GPRC5C, GSTM3, GSTT2, GTSF1, HBEGF, HIP1, HLA-A, HMGN5, HPD, HS3ST1, HS3ST3B1, HTR1D, IDI1, IER5, IFITM1, IL6, JUN, JUNB, KBTBD11,
KCNK1, KHDC3L, KLHL13, KLK8, KNDC1, KRT5, LAMA1, LCK, LDHB, LDOC1, LEFTY2, LIPH, LNX1, LONRF1, LRRC2, LRRC34, MAEL, MAGEB16, MANBA, MAPT, MARCHF2, MATN3, MEGF11, MEI4, MFSD2B,
MGMT, MICAL1, MIPOL1, MMAA, MMP17, MND1, MNMIP1, MORC4, MOV10L1, MREG, MSMO1, MTHFD2, MTUS2, MYB, MYH6, MYH7B, N4BP3, NAAA, NDRG2, NEFM, NFAM1, NFE2L3, NIPAL1, NOTCH4, NPL,
NR4A1, NR4A2, NRG4, NUAK2, OTX2, OVGP1, PACSIN1, PARD3B, PARP12, PARP14, PARP9, PARVB, PATL2, PDCL2, PDGFB, PDLIM3, PDZD2, PECAM1, PFKP, PGA5, PHF19, PHLDA1, PIERCE1, PIK3IP1, PIP5KL1,
PLA2G10, PLA2G12A, PLCD1, PLCG2, PLEKHG1, PLEKHG5, PLET1, PLTP, PNLIP, PNMA5, PODXL, POU3F1, POU6F1, PPFIA4, PPP1R10, PPP1R1A, PPP1R9B, PRAG1, PRDM16, PRELID3A, PRLR, PRRC1, PSTPIP2, PTGES2, PTGS2,
PTK2B, PYGL, RAB43, RAB6B, RASGEF1A, RASGRP2, RBM47, REC114, REEP6, RGCC, RGS17, RHPN2, RIMKLA, RIMKLB, RLBP1, RNF39, S100A13, SCD, SEPTIN10, SEPTIN4, SERPINB2, SERPINE1, SERTAD1, SESN2, SFMBT2,
SFXN1, SIX1, SLAIN1, SLC15A1, SLC15A2, SLC1A1, SLC1A5, SLC25A40, SLC27A2, SLC38A4, SLC6A15, SLCO4C1, SMAD6, SMOC1, SMPDL3B, SORD, SOX15, SOX17, SPESP1, SPNS2, SPOCK1, SPOCK2, SPTBN2, SPX, SRGN,
ST6GAL2, ST8SIA1, STAG3, STARD8, STON2, SYCP1, SYCP3, SYT17, TBC1D9, TBX3, TCL1A, TDRD12, TEAD4, TGFA, TLE6, TM4SF5, TM6SF1, TMEM125, TMEM191C, TMEM231, TMEM40, TOM1L1, TOR3A, TRH, TRIB3,
TRIM43, TRIM5, TRIM66, TSEN2, TSLIG3C, TSLP, TSPAN17, TST, TUBA3E, TUFT1, TULP2, UBTFL1, UFSP2, UNC13B, USP28, USP36, VAMP7, VWF, WDCP, WDR31, WFDC2, WNK3, WNT7B, XRCC5, ZBTB8A,
ZC3H6, ZNF296, ZNF354B, ZNF560, ZNF566, ZP3

Negative association (410):
ABCA1 ACTA2 ACTG2 ADAM9 ADGRE1 ADM AFF3 AGGF1 AGTR2 AHNAK AIM2 AK7 ALDH1A3 ANKRD44 ANTXR2 ANXA1 ANXA2 ANXA3 ANXA5 AP1S2 APCDD1 APP ARHGAP18 ARHGDIB ARRDC3
ASPA ASXL3 AXL BACH2 BAG3 BCL6 BDNF BGN BICC1 BMI1 BMP2 BMP2K BNC2 BTG1 BTLA C1QTNF3 C21orf91 C3orf70 C8orf58 CA3 CALD1 CAMK2D CAPN2 CAPN3 CAV1
CAV2 CAVIN1 CCDC136 CCDC38 CCDC68 CCDC85A CCN4 CCND2 CD200 CD34 CD44 CD47 CDC42EP1 CDH11 CDKN1A CDKN1C CDKN2A CDON CFAP43 CGAS CHD3 CHST1 CHST11 CITED2 COBL
COBLL1 COCH COL3A1 COL4A5 COL5A2 COL8A1 COL8A2 COMMD3 CRIM1 CRMP1 CRYAB CRYBG3 CSF1 CTSO CXCL12 CXCL14 CXCL5 CXCR4 CYP1B1 DAPP1 DBN1 DDC DLK1 DLX2 DNAJB4
DPP4 DPT DPYSL3 DUSP10 DUSP14 EBF4 ECM1 ECRG4 EDN1 EFHD1 EFNA5 EFNB2 EGF EMP1 EMP3 EN2 EPHA3 EPHA7 ESR1 ETS1 EVC2 EYA4 F2RL2 FARP1 FBN1
FBN2 FEZ2 FGFBP1 FKBP10 FLRT2 FMOD FNDC3B FOSL2 FOXC1 FOXG1 FST FSTL1 GADD45G GAL3ST4 GALNT12 GAS1 GBX2 GLCCI1 GLIS3 GNG12 GPC4 GPC6 GPNMB GPRC5A GRIP1
GSN GSTA3 GUCD1 GULP1 H1-2 H2AC25 H2BC8 HACD4 HACL2 HAL HMGA2 HOXA1 HOXA10 HOXD8 HS6ST2 HSPA12A HSPB6 HSPB8 ID1 IGFBP4 IGFBP5 IL36A INSM1 IRS1 IRS4
IRX5 ITGAV ITGB1 ITGBL1 ITM2A JADE2 JAK2 KCND2 KCNH8 KCTD1 KCTD12 KIAA0930 KLHL42 KLHL5 LATS2 LEF1 LETMD1 LGALS1 LGALS7 LHFPL1 LHFPL2 LIMA1 LIX1 LOC100507656 LOXL1
LOXL2 LPP LRRC15 LRRC17 LRRC3B LRRC41 LRRC75B LRRK1 LTBP1 LUM LXN LYSMD4 MAF MAGEE1 MASP2 MAST4 MBNL1 MBNL2 MEF2C MEGF9 MEIS1 MEIS2 METRN MGAT4C MLLT3
MMP14 MMP9 MN1 MRAS MSANTD3 MSX2 NAB2 NAT8B NCAM1 NEAT1 NEDD9 NFIB NFKBID NFKBIE NNAT NPNT NPY5R NREP NRIP1 NRP1 NRXN1 NSMAF NTF4 NTN1 NTS
OAT OLR1 PALM2AKAP2 PARP3 PARVA PAX6 PCDH18 PCDH7 PDGFC PDGFRB PDZRN3 PFN2 PGAP1 PHC2 PHC3 PHF21A PHLDB1 PHLDB2 PITX2 PKNOX2 PLA2G7 PLAC1 PLAG1 PLAGL1 PLAT
PLCXD2 PLK2 POF1B POGK POU4F2 PPIC PPP1R13B PPP1R3D PRICKLE1 PRKG2 PRSS23 PTGR3 PTN PTPN9 PTPRD PTX3 PXDN PXMP2 RAB11FIP5 RAB12 RBMS1 REPS2 RFX2 RHOG RIMBP2
RIMS2 RMDN1 RND3 RNF103 RNF217 ROR1 RSPH4A RUFY2 RUNX1 S100A6 SALL2 SAMD9L SDC4 SELENOP SEMA3C SEMA4C SERPINB9 SERPINE2 SERPINH1 SERTAD4 SGCE SH2D4A SH3BP5 SH3KBP1 SLC16A4
SLC22A12 SLC25A24 SLC29A2 SLC30A4 SLC37A1 SLC44A1 SLC4A4 SLC5A3 SLC6A1 SMARCA1 SMARCC2 SMIM3 SNED1 SNN SNX24 SOCS5 SOHLH2 SOX11 SOX3 SOX4 SOX6 SP8 SPIB SRPX2 SSH2
ST3GAL2 ST6GALNAC6 ST8SIA6 STARD13 STK25 STON1 STOX2 STRA8 SUV39H1 SYNE2 TAGLN TAX1BP3 TCF12 TCF15 TCIM TES TGFB1I1 TGFB2 TGFBI TGFBR2 TIA1 TIMP1 TIMP2 TIMP3 TNFAIP2
TNFAIP6 TNFAIP8 TNFRSF12A TNFRSF19 TNMD TNNC1 TOX3 TPM2 TRAM1L1 TRPM2 TRPS1 TSPAN8 TTC7A TTN TWIST2 TXNIP ULK2 VGLL3 VIM WNT4 WNT5A WT1 ZFPM2 ZHX1 ZIC1
ZIC2 ZNF326 ZNF362 ZNF423 ZNF551 ZNF618 ZNF697 ZNF711 ZXDB ZYX
